Gene set: PMC4250281 F1
Species: Homo sapiens
Database: Enrichr library PFOCR Pathways 2023
Study: PMC4250281
Set type: genes read from a pathway figure of a published paper
Resource: https://pfocr.wikipathways.org/

Genes (9):
- APC (APC regulator of Wnt signaling pathway)
- CDC42 (cell division cycle 42)
- CDH1 (cadherin 1)
- EGFR (epidermal growth factor receptor)
- GRB2 (growth factor receptor bound protein 2)
- IQGAP1 (IQ motif containing GTPase activating protein 1)
- MTOR (mechanistic target of rapamycin kinase)
- RAC1 (Rac family small GTPase 1)
- S100B (S100 calcium binding protein B)
